Organism: Rattus norvegicus
Source: Reactome, Enrichment Map gene sets
Note: members projected from human orthologs

Genes (19):
Cflar Faslg Tnfrsf10b Traf2 Ly96 Appl1 Tlr4 Ticam2 Casp3 Casp8 Dcc Ripk1 Ticam1 Casp9 Fadd Tnfsf10 Fas Cd14 Tradd

Pathway: Caspase activation via extrinsic apoptotic signalling pathway
Identifier: 10183969
